Relations of Homo sapiens TBC1D8B in MSigDB transcription factor motif sets, through Pathway Commons

TBC1D8B has its expression controlled by CEBPA; HIF1A; LEF1; MAF; PAX4.